Organism: Xenopus tropicalis
Source: Alliance of Genome Resources disease annotations
Evidence codes: IEA electronic annotation

Associated genes (1):
- gyg1 (glycogenin 1): implicated via orthology, IEA based on GYG1 (Hsa), Gyg1 (Mmu)

Disease: glycogen storage disease XV
A glycogen storage disease characterized by muscle weakness and cardiac abnormalities caused and has material basis in mutation in the GYG1 gene that encodes glycogenin-1.
Identifier: DOID:0050579
Synonyms: glycogenin deficiency; glycogen storage disease 15; glycogen storage disease type XV; glycogen storage disease with severe cardiomyopathy due to glycogenin deficiency; GSD15; GSD XV
Parent terms: is a autosomal recessive disease; is a glycogen storage disease
